GO term: sphingosine N-acyltransferase activity
Species: Xenopus laevis
Database: Gene Ontology annotations
Description: Catalysis of the reaction: acyl-CoA + sphingosine = CoA + N-acylsphingosine.
Identifier: GO:0050291
Synonyms: ceramide synthase activity; dihydroceramide synthase activity
Parent terms: is a acyltransferase activity, transferring groups other than amino-acyl groups
Aspect: molecular function
Evidence codes: IEA electronic annotation

Genes annotated directly: enables, IEA (8):
- cers1.L (ceramide synthase 1 L homeolog)
- cers1.S (ceramide synthase 1 S homeolog)
- cers2.S (ceramide synthase 2 S homeolog)
- cers3.L (ceramide synthase 3 L homeolog)
- cers3.S (ceramide synthase 3 S homeolog)
- cers5.L (ceramide synthase 5 L homeolog)
- cers5.S (ceramide synthase 5 S homeolog)
- cers6.L (ceramide synthase 6 L homeolog)
